Organism: Homo sapiens
Source: DisGeNET, all sources
Class: Disease or Syndrome

Score below 0.1, mostly text-mined (9):
LRRK2, VPS35, EIF4G1, PRKN, SNCA, AIMP2, HTRA2, CHCHD2, PINK1

Disease: Autosomal dominant late onset Parkinson disease
UMLS: C4274355
